microRNA set: Draxin
Species: Mus musculus
Database: miEAA, miRTarBase mature

microRNAs (8):
- mmu-miR-223-3p
- mmu-miR-17-5p
- mmu-miR-466i-5p
- mmu-miR-466d-5p
- mmu-miR-466l-5p
- mmu-miR-466f
- mmu-miR-7b-5p
- mmu-miR-466k
